# regulation of translation

Organism: Bos taurus
Source: Gene Ontology annotations
Aspect: biological process
Evidence codes: IBA biological aspect of ancestor; IEA electronic annotation; ISS sequence or structural similarity; NAS non-traceable author statement

Any process that modulates the frequency, rate or extent of the chemical reactions and pathways resulting in the formation of proteins by the translation of mRNA or circRNA.

Genes annotated directly (9):
- CYFIP1 (cytoplasmic FMR1 interacting protein 1): involved in, IBA
- EIF4E (eukaryotic translation initiation factor 4E): involved in, ISS
- ALKBH5 (alkB homolog 5, RNA demethylase): involved in, ISS
- QTMAN (queuosine-tRNA mannosyltransferase): involved in, ISS; IBA
- MRPL4 (mitochondrial ribosomal protein L4): involved in, IBA
- DDX25 (DEAD-box helicase 25): involved in, IEA; ISS
- MRPL1 (mitochondrial ribosomal protein L1): involved in, IBA
- METTL18 (methyltransferase 18, RPL3 N3(tau)-histidine): involved in, ISS; IBA
- S100B (S100 calcium binding protein B): involved in, NAS PMID:11264299

Genes annotated directly: involved in, IEA (20):
AIRE, BOLL, CPEB1, CPEB2, CPEB3, CPEB4, DUS3L, EIF2A, FMR1, FOXO3, FXR1, FXR2, GEMIN5, NANOS1, NANOS2, NANOS3, NAT10, NOLC1, RPL10, TCOF1

Further genes annotated to more specific terms (169):
EEFSEC G3N1F5 PATL1 OGFOD1 PUS7 PKP1 BZW2 TPR EIF4G1 RACK1 ZAR1 EIF4G2 CSDE1 IFRD2 G3MYE2 GIGYF1 EIF3K MIR448 EIF2AK4 EIF1 THBS1 DDX6 METAP2 PRRC2A GAPDH
PCIF1 EIF2B3 TENT5B KRT13 DHX36 RBM4 SECISBP2 NSUN3 AGO2 RPS6KB1 SHMT2 A0AAA9RYL9 MRPL13 EEF2 MIF4GD GH1 COA3 CTIF RMND1 JMJD4 ZFP36 GSPT1 IMPACT SAMD4A DHX9
UPF3A UQCC2 PPP1R15A RPS6KB2 SEPSECS YTHDF2 EIF4EBP2 EIF4EBP3 METTL5 LIMD1 NUCLEOLIN RPUSD4 C1QBP ILF3 YTHDF3 DAPK1 G3MZ83 HNRNPD ZAR1L NGRN PAIP2B DNAJC3 PRRC2C MPV17L2 EIF2B1
EIF2B5 EIF6 MALSU1 EEF2K PABPC1 EIF4A3 ERBB2 YTHDF1 PIWIL2 UPF3B TACO1 DHX29 BZW1 EIF2S1 IREB2 ETF1 GUF1 TNRC6A EIF2AK3 AGO3 UHMK1 OGT GRB7 ZFP36L2 PLXNB2
CNOT1 DAP LARP4 LARP1 RIDA WTIP FASTKD3 RPL5 SECISBP2L YBX1 RPL13A A0AAF6DM04 QKI ALKBH3 MTG1 PYM1 ALKBH1 AJUBA TIA1 SESN2 SYNCRIP RNF139 EIF2B4 LARP4B ENC1
TRUB2 TRIM71 LOC132342969 DAPL1 AARS1 SRP9 EIF4EBP1 SMYD5 EIF2AK1 MTOR SHFL PAIP2 MTG2 METTL3 IGFBP5 BCL3 C14H8orf88 TRNAU1AP PLD1 HABP4 CNBP IL6 LSM14A NCBP2 NFAT5
CAPRIN1 ZCCHC4 EPRS1 NIBAN1 NCBP1 EIF3B SARS1 SLC6A6 EIF2AK2 SSB SAMD4B PARP16 PKM CNOT10 AGO4 RPUSD3 SH3BGRL EIF5B EIF5

Identifier: GO:0006417
Synonyms: regulation of protein anabolism; regulation of protein biosynthesis; regulation of protein formation; regulation of protein synthesis
Parent terms: is a post-transcriptional regulation of gene expression; is a regulation of protein metabolic process
Regulates: regulates translation
Child terms with annotated genes: regulation of translational initiation (52); regulation of translational elongation (7); regulation of translational termination (5); translational readthrough (6); negative regulation of translation (79); regulation of translation in response to stress (8); positive regulation of translation (82); regulation of mitochondrial translation (19); circadian regulation of translation (2); regulation of translation at synapse (4); regulation of cytoplasmic translation (25)
